Organism: Homo sapiens
Source: Harmonizome dataset GeneRIF Biological Term Annotations
Set type: biological term
Association: gene-biological term associations from literature-supported statements describing functions of genes
Measurement: association by literature curation

Genes (12):
CFTR, CTRC, CTSB, EGFR, F2RL1, ITGB2, PIK3CG, PRSS1, PRSS2, PRSS3, SLC6A4, SPINK1

Gene set: trypsinogen
